microRNA set: triglyceride binding (GO:0017129)
Species: Homo sapiens
Database: miEAA, GO Annotations indirect mature

microRNAs (45):
hsa-miR-1269a, hsa-miR-1269b, hsa-miR-1304-3p, hsa-miR-1306-5p, hsa-miR-1343-3p, hsa-miR-143-5p, hsa-miR-155-5p, hsa-miR-181a-5p, hsa-miR-181c-5p, hsa-miR-193a-3p, hsa-miR-193b-3p, hsa-miR-23a-5p, hsa-miR-23b-3p, hsa-miR-23b-5p, hsa-miR-373-3p, hsa-miR-4264, hsa-miR-4466, hsa-miR-4529-3p, hsa-miR-4695-3p, hsa-miR-4772-3p, hsa-miR-4797-3p, hsa-miR-498-5p, hsa-miR-5001-3p, hsa-miR-5009-5p, hsa-miR-5089-3p,
hsa-miR-509-3p, hsa-miR-5571-3p, hsa-miR-569, hsa-miR-6499-3p, hsa-miR-660-3p, hsa-miR-6736-3p, hsa-miR-6742-3p, hsa-miR-675-5p, hsa-miR-6778-3p, hsa-miR-6783-3p, hsa-miR-6787-3p, hsa-miR-6791-3p, hsa-miR-6829-3p, hsa-miR-6836-3p, hsa-miR-6852-5p, hsa-miR-6854-5p, hsa-miR-6890-3p, hsa-miR-8058, hsa-miR-935, hsa-miR-939-3p
